transcription repressor complex
Aspergillus nidulans FGSC A4, Gene Ontology annotations

A protein complex that possesses activity that prevents or downregulates transcription.

Identifier: GO:0017053
Synonyms: transcription factor inhibitor complex; transcriptional repressor complex
Parent terms: is a transcription regulator complex
Child terms with annotated genes: RNA polymerase II transcription repressor complex (3)
Aspect: cellular component
Evidence codes: IBA biological aspect of ancestor; IEA electronic annotation

Genes annotated directly (2):
- ANIA_03693 (SIF2 family protein): part of, IBA
- rcoA (protein rcoA): part of, IEA

Further genes annotated to more specific terms (2):
nctB, nctA
